GO term: prephenate dehydrogenase (NADP+) activity
Species: Candida tropicalis MYA-3404
Database: Gene Ontology annotations
Description: Catalysis of the reaction: NADP+ + prephenate = (4-hydroxyphenyl)pyruvate + CO2 + NADPH.
Identifier: GO:0004665
Parent terms: is a oxidoreductase activity, acting on the CH-CH group of donors, NAD or NADP as acceptor
Aspect: molecular function
Evidence codes: IEA electronic annotation

Genes annotated directly (1):
- TYR1 (prephenate dehydrogenase (NADP(+))): enables, IEA
